microRNA set: ECH1
Species: Homo sapiens
Database: miEAA, NPInter mature

microRNAs (3):
hsa-miR-186-3p, hsa-miR-378a-5p, hsa-miR-23b-3p
